GO term: thyroid-stimulating hormone receptor activity
Species: Sus scrofa
Database: Gene Ontology annotations
Description: Combining with thyroid-stimulating hormone to initiate a change in cell activity.
Identifier: GO:0004996
Synonyms: thyroid stimulating hormone receptor activity; thyrotropin receptor; TSH receptor activity
Parent terms: is a G protein-coupled receptor activity; is a protein-hormone receptor activity
Aspect: molecular function
Evidence codes: IBA biological aspect of ancestor; IEA electronic annotation; ISS sequence or structural similarity

Genes annotated directly (1):
- TSHR (thyroid stimulating hormone receptor): enables, IEA; IBA; ISS
